Bardet-Biedl syndrome 4
Xenopus laevis, Alliance of Genome Resources disease annotations

A Bardet-Biedl syndrome that has material basis in homozygous mutation in the BBS4 gene on chromosome 15q24.

Identifier: DOID:0110126
Synonyms: BBS4; BBS4-related condition
Parent terms: is a Bardet-Biedl syndrome
Evidence codes: IEA electronic annotation

Associated genes (1):
- bbs4.S (Bardet-Biedl syndrome 4 S homeolog): implicated via orthology, IEA based on BBS4 (Hsa)
